Organism: Rattus norvegicus
Source: Gene Ontology annotations
Aspect: biological process
Evidence codes: IBA biological aspect of ancestor; IDA direct assay; IEA electronic annotation; ISO sequence orthology; ISS sequence or structural similarity

Genes annotated directly (17):
- Acadsb: acts upstream of or within, IDA PMID:8660691
- Acsm4: involved in, IDA PMID:12709059; IBA
- Acot4: involved in, IEA; ISO
- Acnat2 (acyl-coenzyme A amino acid N-acyltransferase 2): involved in, IEA; IBA
- Acot12: involved in, IDA PMID:11322891; IEA
- Gcdh (glutaryl-CoA dehydrogenase): involved in, IDA PMID:6895440
- Oxsm (3-oxoacyl-ACP synthase, mitochondrial): involved in, IEA; ISO
- Acnat1 (acyl-coenzyme A amino acid N-acyltransferase 1): involved in, IEA
- Hmgcl (3-hydroxy-3-methylglutaryl-CoA lyase): involved in, IDA PMID:2573547
- Mlycd (malonyl-CoA decarboxylase): involved in, IEA
- Gpat4 (glycerol-3-phosphate acyltransferase 4): involved in, IEA; ISO
- Acot5: involved in, ISO
- Acly (ATP citrate lyase): involved in, IEA
- Hnf4a (hepatocyte nuclear factor 4, alpha): involved in, IDA PMID:15870076
- Acot8: acts upstream of or within, ISO | involved in, IDA PMID:11785945; IEA; ISS; IBA; 1 more
- Acot9: involved in, IBA; ISO
- Gpam (glycerol-3-phosphate acyltransferase, mitochondrial): acts upstream of or within, ISO

Genes annotated directly: involved in, IBA (5):
- Acsm5
- Acot11
- Acot7
- Acsm3
- Acsm2

Genes annotated directly: involved in, IEA; IBA; ISO (4):
- Acot1
- Acot2
- Acot3
- Baat (bile acid CoA:amino acid N-acyltransferase)

Further genes annotated to more specific terms (63):
Abcd1, Pdha1, Ogdh, Hmgcs1, Acsl6, Sucla2, Ppcs, Dld, Acss2, Mpc1, Far1, Hsd17b4, Suclg2, Suclg1, Ces1f, Acsl5, Glyat, Pdhx, Acsl4, Acsl3, Pdk4, Mmut, Acsl1, Dlst, Pcca,
Nudt19, Elovl1, Pdhb, Fasn, Fitm2, Elovl5, Acat1, Pdha2, Bckdhb, Hmgcs2, Pmvk, Mvd, Nudt7, Far2, Dgat2, Acss1, Acaca, Dbt, Acat2, Nudt8, Elovl7, Dip2a, Acaa2, Mpc2, Bckdha,
Them5, Cs, Dgat1, Hmgcr, Elovl6, Mvk, Elovl4, Mcee, Nme1, Cesl1, Dlat, Acacb, Elovl3

GO term: acyl-CoA metabolic process
The chemical reactions and pathways involving acyl-CoA, any derivative of coenzyme A in which the sulfhydryl group is in thiolester linkage with an acyl group.
Identifier: GO:0006637
Synonyms: acyl-CoA metabolism
Parent terms: is a nucleoside phosphate metabolic process; is a sulfur compound metabolic process; is a purine-containing compound metabolic process
Child terms with annotated genes: acetyl-CoA metabolic process (32); succinyl-CoA metabolic process (13); fatty-acyl-CoA metabolic process (34); L-methylmalonyl-CoA metabolic process (1); acyl-CoA biosynthetic process (34); benzoyl-CoA metabolic process (1); malonyl-CoA metabolic process (7)
